Gene list: context
Species: Homo sapiens
Database: Harmonizome dataset GeneRIF Biological Term Annotations
Set type: biological term
Association: gene-biological term associations from literature-supported statements describing functions of genes
Measurement: association by literature curation

Genes (482):
ABCA1, ABCB1, ABCC1, ABCG2, ACE, ACE2, ACKR1, ACVR1, ADAM18, ADIPOQ, ADM, ADORA2A, ADRB2, AEBP1, AFP, AGT, AHSG, AIP, AKT1, ALDH1A1, ALOX5, AP2A1, APC, APEX1, APOA1,
APOBEC3A, APOBEC3C, APOBEC3F, APOBEC3G, APOE, APP, AQP7, AQP9, AR, ARHGEF1, ASXL1, ATP13A2, ATP2A2, ATP7B, ATRIP, ATRX, ATXN1, AURKA, AZGP1, BAX, BCL2, BDNF, BMI1, BRAF, BRCA1,
BRCA2, BRD4, BRI3, BTK, CALCA, CAMP, CBL, CBX4, CCL2, CCL20, CCL26, CCL4, CCL5, CCND1, CCR5, CCR6, CD151, CD1D, CD28, CD3G, CD4, CDC27, CDC42, CDCA4, CDH1,
CDH2, CDK4, CDK6, CDKN1A, CDKN2A, CDX2, CEACAM1, CETN2, CETP, CFH, CFLAR, CGB3, CHEK2, CHI3L1, CHRM2, CLEC1B, CLU, CNR1, CNTFR, COL2A1, COL4A3, COMT, CR1, CREBZF, CRHR1,
CSNK1E, CSTB, CTAG1B, CTCF, CTSB, CX3CL1, CX3CR1, CXCL1, CXCL10, CXCL12, CXCR4, CYBA, CYP1B1, CYP2B6, DAOA, DAXX, DBI, DCK, DDX17, DDX5, DGUOK, DHX9, DICER1, DLG1, DLL4,
DNMT3B, DOCK7, DOK1, DOK2, DPYSL2, DRD2, DRD3, DRD4, DSG2, DSG3, E2F1, E2F3, EDIL3, EGR2, EIF3A, EIF4EBP1, ELAVL1, ENTPD1, EP300, EPAS1, EPCAM, EPHB2, ERAP1, ERBB2, ERBB4,
ESR1, ESR2, ETV6, EZH2, F2, FADD, FCER1A, FGFR4, FHL1, FLG, FLI1, FOXM1, FOXP3, FSHB, FTO, FYN, GATA3, GFAP, GGT2P, GHR, GHRL, GJA1, GNAS, GP1BA, GP1BB,
GP9, GRB7, GRIN2B, GSK3B, GSTP1, GTF2E1, GTF2E2, GTF2H5, GZMB, H19, HAMP, HAVCR2, HBA1, HBB, HBE1, HBEGF, HCAR2, HHEX, HIF1A, HLA-A, HLA-B, HLA-C, HLA-E, HLA-G, HMGB1,
HOGA1, HP, HPR, HRAS, HSPD1, HTT, ID2, IDE, IDO1, IFIH1, IFNB1, IFNL3, IGF1, IGF2, IGFBP1, IGHA1, IKBKB, IL10, IL18, IL2, IL21, IL33, IL4, IL6, IL6ST,
INHBB, INSR, IRF3, IRF4, ISG15, ITGA3, ITGB1, ITLN1, JAG1, JUN, KAT2B, KCNH2, KHDRBS1, KHK, KIR2DS2, KISS1, KLF5, KLRK1, KNG1, KRAS, LCT, LEPR, LIF, LINC00473, LOXL2,
LPAR1, LPAR2, LPP, LRP1, LRRK2, LTF, MAOA, MAPK14, MAPK7, MAPK8, MAPT, MBD1, MBD4, MBD5, MBL2, MBNL1, MC1R, MC4R, MCPH1, MECP2, MEIS1, MET, MIF, MIR1247, MIR143,
MIR145, MIR155, MIR941-1, MITF, MLH1, MMP1, MMP14, MMP3, MMP9, MSH2, MSH6, MTF1, MTHFR, MTMR1, MUC1, MUS81, MYH10, MYLK, MYO1C, NAMPT, NEWENTRY, NF1, NFE4, NFKB1, NGFR,
NHS, NKX3-1, NME1, NOD2, NODAL, NOTCH1, NOTCH3, NPAS3, NPBWR1, NPC1, NPM1, NRAS, NRG1, NTRK1, OCLN, OPRM1, OXT, OXTR, PA2G4, PALLD, PARK7, PARP1, PBRM1, PCK1, PCNA,
PDCD6IP, PDGFRA, PDGFRB, PDPK1, PDPN, PEX12, PGLYRP1, PIK3CA, PIK3CD, PIP, PKD1, PKD2, PLAT, PLAU, PLD1, PLG, PLN, PLP1, PLS3, PMCH, PML, PNPLA3, POLG, POLR2A, PPARG,
PPIB, PPP2CA, PPP6C, PPRC1, PRKAA1, PRKAR1A, PRKCD, PRKCE, PRKDC, PRKN, PRL, PRLR, PROZ, PRTN3, PSCA, PSEN2, PSIP1, PTEN, PTGS2, RAC1, RAD50, RAE1, RAG1, RAG2, RAP1A,
RB1, RBPJ, RELA, RHOA, RIGI, RNF111, RPS27, RUNX1, RXRA, S1PR1, SAT1, SCGB1A1, SCN2A, SDC1, SDC2, SDC3, SDC4, SDCBP, SELENOS, SELPLG, SERPINF1, SIRT1, SIRT6, SLC18A2, SLC25A5,
SLC30A8, SLC6A3, SLC6A4, SMARCA4, SMARCAD1, SMARCB1, SMG6, SMN2, SNCA, SNCAIP, SOCS1, SOD2, SOX4, SP1, SPP1, SPRY2, SQSTM1, SRC, SRSF1, SS18, ST8SIA1, STAM2, STAT3, STAT6, STUB1,
SULT1E1, SYP, TAF4B, TAL1, TARBP2, TAS2R1, TAX1BP1, TBP, TERC, TERT, TET3, TFAP2A, TGFB1, THBS1, THRB, TINF2, TLE1, TLR2, TLX1, TMTC3, TNC, TNF, TNFAIP6, TNFRSF1A, TNFSF10,
TNFSF12, TNNI3, TOPBP1, TP53, TRAF6, TRIM28, TRPA1, TRPC4, TRPC4AP, TSC1, TSC22D3, TSHR, TSLP, TYMP, UBE2K, UGT1A1, UHRF1, UNG, VAMP2, VDR, VEGFA, VHL, VIPR1, WNT1, WNT3A,
WNT5A, WT1, XPO1, YY1, ZBTB33, ZNF350, ZNF395
